Organism: Homo sapiens
Source: Harmonizome dataset Pathway Commons Protein-Protein Interactions
Set type: interacting protein
Association: protein-protein associations from low-throughput or high-throughput protein-protein interaction data
Measurement: association by data aggregation

Genes (71):
ACTB ALDOC ARF1 ATP1A3 BASP1 CA4 CALR CANX CD59 CLN8 CLTC CNP CNTN1 COX5A COX5B COX6A1 COX6B1 COX6C CYC1 DIRAS2 DPYSL2 EPB41L3 FBN2 GFAP GNAO1
GNAZ GNB1 GNB2 GPM6A HTT ITGA5 ITGAV LANCL1 LRRK2 MAG MBP NDUFA13 NDUFA9 NDUFB10 NDUFB9 NDUFS1 NDUFS3 NDUFS5 NDUFV1 NEGR1 NPTN NTM OPCML PRNP PTPRN
RAC1 SEPTIN7 SIRPA SLC25A12 SLC6A1 SNAP25 STX1A STX1B STXBP1 SYP SYT2 THY1 TPP1 TUBB UQCRC1 UQCRC2 UQCRH VDAC1 VDAC2 VDAC3 YWHAG

Gene list: PLP1
proteolipid protein 1. This gene encodes a transmembrane proteolipid protein that is the predominant component of myelin. The encoded protein may play a role in the compaction, stabilization, and maintenance of myelin sheaths, as well as in oligodendrocyte development and axonal survival. Mutations in this gene cause Pelizaeus-Merzbacher disease and spastic paraplegia type 2. Alternatively splicing results in multiple transcript variants, including the DM20 splice variant. [provided by RefSeq, Feb 2015] (NCBI Entrez Gene Database, 5354)
Link: http://www.ncbi.nlm.nih.gov/gene/5354
